# postsynapse

Organism: Rattus norvegicus
Source: Gene Ontology annotations
Aspect: cellular component
Further genes annotated only to more specific terms: 722
Evidence codes: EXP inferred from experiment; IBA biological aspect of ancestor; IDA direct assay; IEA electronic annotation; IEP expression pattern; IMP mutant phenotype; ISO sequence orthology; ISS sequence or structural similarity; NAS non-traceable author statement

The part of a synapse that is part of the post-synaptic cell.

Genes annotated directly (189):
- Apc2 (APC regulator of WNT signaling pathway 2): is active in, IDA (part of brain) PMID:21186356; IEP (part of brain) PMID:21186356
- Faah: is active in, IDA (part of amygdala) PMID:15233753; IDA (part of hippocampal formation) PMID:15233753
- Sipa1l1 (signal-induced proliferation-associated 1 like 1): is active in, IDA (part of glutamatergic synapse; part of hippocampal formation) PMID:11502259
- Ephb2: located in, IDA PMID:19160501
- Stxbp1: located in, IDA PMID:15869823
- Traf6: is active in, IDA (part of glutamatergic synapse; part of hippocampal formation) PMID:28973854; IEP (part of glutamatergic synapse; part of hippocampal formation) PMID:28973854
- Fzd9: is active in, IDA (part of glutamatergic synapse; part of hippocampal formation) PMID:27402827; IEP (part of glutamatergic synapse; part of hippocampal formation) PMID:27402827
- Ppp1ca: is active in, IDA (part of glutamatergic synapse; part of caudate-putamen) PMID:7724573
- Mrtfa: is active in, IDA (part of glutamatergic synapse; part of cerebral cortex) PMID:29335431; IEP (part of glutamatergic synapse; part of cerebral cortex) PMID:29335431
- Palm: is active in, IDA (part of glutamatergic synapse; part of hippocampal formation) PMID:18287537; IMP (part of glutamatergic synapse; part of hippocampal formation) PMID:18287537; IBA
- Nckipsd (NCK interacting protein with SH3 domain): is active in, IDA (part of glutamatergic synapse; part of hippocampal formation) PMID:23342115; IMP (part of glutamatergic synapse; part of hippocampal formation) PMID:23342115
- Kcnc4: located in, IDA PMID:15207333
- Cdh1: is active in, IDA (part of brain) PMID:21186356; IEP (part of brain) PMID:21186356
- Gda (guanine deaminase): is active in, IDA PMID:10542258; IMP PMID:10542258
- Gphn: located in, IDA PMID:18315564; ISO
- Ube2n: is active in, IDA (part of glutamatergic synapse; part of hippocampal formation) PMID:28973854; IEP (part of glutamatergic synapse; part of hippocampal formation) PMID:28973854
- Prmt8: is active in, IDA (part of glutamatergic synapse; part of hippocampal formation) PMID:32521269; IEP (part of glutamatergic synapse; part of hippocampal formation) PMID:32521269
- Fmnl2: is active in, IDA (part of glutamatergic synapse; part of hippocampal formation) PMID:25293574; IMP (part of glutamatergic synapse; part of hippocampal formation) PMID:25293574
- Ophn1: located in, EXP PMID:15034583; EXP PMID:19487570; IEA; ISO
- Adgrb3: is active in, IBA | located in, IEA; ISO
- Mpp1: is active in, IDA (part of cerebral cortex) PMID:15857683; IEP (part of cerebral cortex) PMID:15857683
- Cap2: is active in, IDA (part of glutamatergic synapse; part of hippocampal formation) PMID:33094279; IEP (part of glutamatergic synapse; part of hippocampal formation) PMID:33094279
- Syt11: is active in, IDA (part of Schaffer collateral - CA1 synapse) PMID:22960622
- Enah: is active in, IDA (part of GABA-ergic synapse; part of hippocampal formation) PMID:16376568
- Shh: is active in, IDA (part of hippocampal mossy fiber to CA3 synapse) PMID:22446553; IDA (part of glutamatergic synapse; part of hippocampal formation) PMID:22446553
- Whrn: located in, IDA PMID:12641734
- Ptpn1: is active in, IDA (part of glutamatergic synapse; part of hippocampal formation) PMID:22844492
- Napb: is active in, IDA (part of brain) PMID:11718992; IEP (part of brain) PMID:11718992
- Parn (poly(A)-specific ribonuclease): is active in, IDA (part of glutamatergic synapse; part of hippocampal formation) PMID:22727665
- Cpeb3: is active in, IDA (part of hippocampal formation) PMID:17024188; IEP (part of hippocampal formation) PMID:17024188; IMP (part of hippocampal formation) PMID:17024188
- Rnf138: is active in, IDA (part of glutamatergic synapse; part of cerebral cortex) PMID:28167673; IDA (part of forebrain) PMID:28167673; IEP (part of glutamatergic synapse; part of cerebral cortex) PMID:28167673; IEP (part of forebrain) PMID:28167673
- Comt: is active in, IDA (part of glutamatergic synapse; part of neocortex) PMID:7617303
- Git1: is active in, IDA (part of glutamatergic synapse; part of hippocampal formation) PMID:25284783; IDA (part of GABA-ergic synapse; part of brain) PMID:25284783; IDA (part of GABA-ergic synapse; part of hippocampal formation) PMID:25284783; IBA | located in, EXP PMID:12629171; EXP PMID:12695502; ISS; IEA; 1 more
- Grk2: located in, EXP PMID:1403099; IEA
- Baiap2 (BAR/IMD domain containing adaptor protein 2): located in, IDA PMID:15673667
- Actr3: is active in, EXP (part of forebrain) PMID:15020595; IDA (part of forebrain) PMID:15020595; IDA (part of glutamatergic synapse; part of hippocampal formation) PMID:18430734; IMP (part of glutamatergic synapse; part of hippocampal formation) PMID:18430734
- Eif4g1: is active in, IDA (part of hippocampal formation) PMID:12451124
- Gipc1: is active in, IDA (part of Schaffer collateral - CA1 synapse) PMID:16819522
- Hpca: is active in, IDA (part of glutamatergic synapse; part of hippocampal formation) PMID:20704590; IMP (part of glutamatergic synapse; part of hippocampal formation) PMID:20704590
- Rtn4: is active in, IDA (part of spinal cord) PMID:12853107; ISO
- Cplx2: is active in, IDA (part of neocortex) PMID:10430466; IDA (part of cerebellum) PMID:10430466
- Add2: is active in, IDA (part of glutamatergic synapse; part of hippocampal formation) PMID:9679146
- Mib2: is active in, IDA (part of glutamatergic synapse; part of hippocampal formation) PMID:17962190
- Tent2 (terminal nucleotidyltransferase 2): is active in, IDA (part of glutamatergic synapse; part of hippocampal formation) PMID:22727665
- Prkaca: is active in, IDA (part of neuromuscular junction) PMID:11716788
- Ddn: is active in, IDA (part of spinal cord) PMID:33524899
- Ina: is active in, IDA (part of glutamatergic synapse; part of cerebral cortex) PMID:9310396; IDA (part of glutamatergic synapse; part of forebrain) PMID:9310396; ISO
- Trio: is active in, IDA (part of glutamatergic synapse; part of hippocampal formation) PMID:27907191; IEP (part of glutamatergic synapse; part of hippocampal formation) PMID:27907191; IMP (part of glutamatergic synapse; part of hippocampal formation) PMID:27907191
- Gnai1: is active in, IDA (part of glutamatergic synapse; part of hippocampal formation) PMID:16299499; IEP (part of glutamatergic synapse; part of hippocampal formation) PMID:16299499; NAS (part of glutamatergic synapse; part of hippocampal formation) PMID:16299499
- Arf6: is active in, IDA (part of hippocampal formation) PMID:26731518
- Cnn3: is active in, IDA (part of glutamatergic synapse; part of hippocampal formation) PMID:11134639
- Abi3: is active in, IDA (part of glutamatergic synapse; part of hippocampal formation) PMID:22485184; IEP (part of glutamatergic synapse; part of hippocampal formation) PMID:22485184
- Jak2: is active in, IDA (part of glutamatergic synapse; part of brain) PMID:22284190; IEP (part of glutamatergic synapse; part of brain) PMID:22284190
- Fxr1: is active in, ISO | located in, ISS; IEA
- Rplp0: is active in, NAS PMID:14532281; ISO
- Arhgap44: located in, IDA PMID:23739967
- Epb41l3: is active in, IDA (part of glutamatergic synapse; part of hippocampal formation) PMID:19796685
- Strn3: is active in, IBA; ISO
- Cask: is active in, IDA (part of glutamatergic synapse; part of brain) PMID:9660869
- Kif1a: is active in, IDA (part of glutamatergic synapse; part of hippocampal formation) PMID:30021165; IMP (part of glutamatergic synapse; part of hippocampal formation) PMID:30021165 | located in, IDA PMID:12522103
- Cplx1: is active in, IDA (part of neocortex) PMID:10430466; IDA (part of hippocampal formation) PMID:10430466; IEA; ISO
- Slc18a2: is active in, IDA (part of dopaminergic synapse; part of ventral tegmental area) PMID:8753875
- Nedd8: is active in, IDA (part of hippocampal formation) PMID:32726795
- Snap23 (synaptosome associated protein 23): is active in, IDA (part of glutamatergic synapse; part of hippocampal formation) PMID:20118925
- Myo5b: is active in, IDA (part of Schaffer collateral - CA1 synapse) PMID:18984164; IDA (part of glutamatergic synapse; part of hippocampal formation) PMID:18984164
- Cttn: is active in, IDA (part of glutamatergic synapse; part of hippocampal formation) PMID:15548644
- Grk3: located in, EXP PMID:1403099; IEA
- Ppp1r1b: is active in, IDA (part of glutamatergic synapse; part of striatum) PMID:24058659
- Phactr1: is active in, IDA (part of glutamatergic synapse; part of hippocampal formation) PMID:15107502; IEP (part of glutamatergic synapse; part of hippocampal formation) PMID:15107502; IMP (part of glutamatergic synapse; part of hippocampal formation) PMID:15107502
- Smo: is active in, IDA PMID:21618238
- Stx4: is active in, ISO | located in, IEA
- Necab2: is active in, IDA (part of striatum) PMID:17689978
- LOC100911361 (heterogeneous nuclear ribonucleoprotein A3-like): is active in, EXP (part of glutamatergic synapse; part of hippocampal formation) PMID:15169875; IDA (part of glutamatergic synapse; part of hippocampal formation) PMID:15169875; IMP (part of glutamatergic synapse; part of hippocampal formation) PMID:15169875
- Braf: is active in, IDA (part of neocortex) PMID:1884206; IDA (part of hippocampal formation) PMID:1884206
- Plk2: is active in, IDA PMID:14576440; IEP PMID:14576440; IMP PMID:14576440
- Exoc7: is active in, IDA (part of hippocampal formation) PMID:30374940; IEP (part of hippocampal formation) PMID:30374940
- Ngef: is active in, IDA (part of hippocampal formation) PMID:17143272
- Picalm (phosphatidylinositol binding clathrin assembly protein): is active in, IDA (part of Schaffer collateral - CA1 synapse) PMID:15558718; IDA (part of parallel fiber to Purkinje cell synapse) PMID:15558718
- Rgs7bp: is active in, IBA; IEA; ISO
- Calb1: is active in, IDA (part of cerebellum) PMID:15809430; IMP (part of cerebellum) PMID:15809430
- Slc29a1: is active in, IDA (part of dorsal root ganglion) PMID:16226730; IDA (part of spinal cord) PMID:16226730
- Flna: is active in, IDA (part of glutamatergic synapse; part of hippocampal formation) PMID:26972007
- Dag1: is active in, IBA; IEA; ISO
- Appl1: is active in, IDA (part of hippocampal formation) PMID:21236345
- Lasp1: is active in, IDA (part of hippocampal formation) PMID:15372503; IEP (part of hippocampal formation) PMID:15372503
- Stx3: is active in, IBA; ISO
- Rmdn3: is active in, IDA (part of glutamatergic synapse; part of hippocampal formation) PMID:30841933; IEP (part of glutamatergic synapse; part of hippocampal formation) PMID:30841933
- Zfp804a: located in, IDA (part of cerebral cortex neuron) PMID:27837918; IEA; ISO
- Hspa8 (heat shock protein family A (Hsp70) member 8): is active in, IDA (part of glutamatergic synapse; part of cerebral cortex) PMID:9878698; IDA (part of glutamatergic synapse; part of cerebellum) PMID:9878698; IEP (part of glutamatergic synapse; part of cerebral cortex) PMID:9878698; IEP (part of glutamatergic synapse; part of cerebellum) PMID:9878698
- Arfgef2: is active in, IDA (part of glutamatergic synapse; part of hippocampal formation) PMID:15198677; IDA (part of GABA-ergic synapse; part of hippocampal formation) PMID:15198677
- Ngdn: is active in, IDA (part of glutamatergic synapse; part of hippocampal formation) PMID:22727665
- Filip1: is active in, IDA (part of glutamatergic synapse; part of hippocampal formation) PMID:25220605; IMP (part of glutamatergic synapse; part of hippocampal formation) PMID:25220605
- Sptbn1 (spectrin, beta, non-erythrocytic 1): is active in, IDA (part of glutamatergic synapse; part of hippocampal formation) PMID:27220554
- Shroom4: is active in, IDA (part of glutamatergic synapse; part of hippocampal formation) PMID:28262662; IDA (part of GABA-ergic synapse; part of hippocampal formation) PMID:28262662
- Eif4ebp2: is active in, IDA (part of hippocampal formation) PMID:11756682
- Myo5a: is active in, IDA (part of Schaffer collateral - CA1 synapse) PMID:18311135; IDA (part of glutamatergic synapse; part of hippocampal formation) PMID:18311135; IMP (part of Schaffer collateral - CA1 synapse) PMID:18311135; IMP (part of glutamatergic synapse; part of hippocampal formation) PMID:18311135; 1 more
- Dgki: located in, EXP PMID:21119615; IEA
- Sptan1: is active in, IDA (part of glutamatergic synapse; part of hippocampal formation) PMID:11454415
- Lats1 (large tumor suppressor kinase 1): is active in, IDA (part of glutamatergic synapse; part of hippocampal formation) PMID:29317530; IMP (part of glutamatergic synapse; part of hippocampal formation) PMID:29317530
- Grip1: is active in, IDA PMID:9069286 | located in, IDA PMID:18315564
- Ppp1cc: is active in, IDA (part of glutamatergic synapse; part of caudate-putamen) PMID:7724573
- Bcl11a (BCL11 transcription factor A): is active in, IDA (part of hippocampal formation) PMID:17455301; IEP (part of hippocampal formation) PMID:17455301
- Iqgap1: is active in, IDA (part of hippocampal formation) PMID:16190873; IMP (part of hippocampal formation) PMID:16190873
- Rps6kb1: is active in, IDA (part of hippocampal formation) PMID:14623952
- Strn4: is active in, IDA (part of glutamatergic synapse; part of hippocampal formation) PMID:28442576; IDA (part of GABA-ergic synapse; part of hippocampal formation) PMID:28442576
- Cpeb4: is active in, IDA (part of hippocampal formation) PMID:17024188; IEP (part of hippocampal formation) PMID:17024188; IMP (part of hippocampal formation) PMID:17024188
- Arhgef7: located in, ISS; ISO
- Pfn1: is active in, IDA (part of Schaffer collateral - CA1 synapse) PMID:15654839; IDA (part of parallel fiber to Purkinje cell synapse) PMID:15654839
- Arhgap39: is active in, IDA (part of glutamatergic synapse; part of hippocampal formation) PMID:24656827
- Dnajb1: is active in, IDA (part of glutamatergic synapse; part of cerebral cortex) PMID:9878698; IEP (part of glutamatergic synapse; part of cerebral cortex) PMID:9878698
- Ror2: is active in, IDA (part of glutamatergic synapse; part of hippocampal formation) PMID:26003414
- Cald1: is active in, IDA (part of glutamatergic synapse; part of hippocampal formation) PMID:11134639
- Sptb: is active in, IDA (part of glutamatergic synapse; part of hippocampal formation) PMID:11454415
- Rpl18: is active in, NAS PMID:15020595
- Camk4: is active in, IDA (part of glutamatergic synapse; part of cerebral cortex) PMID:7477923; IDA (part of glutamatergic synapse; part of hippocampal formation) PMID:7477923
- Ptk2: is active in, IDA (part of glutamatergic synapse; part of hippocampal formation) PMID:22973009; IDA (part of glutamatergic synapse; part of cerebellum) PMID:27518800
- Rps15: is active in, NAS PMID:15020595
- Srcin1: is active in, IDA PMID:18662323; IDA (part of hippocampal formation) PMID:19146815 | located in, IEA
- Hnrnpk (heterogeneous nuclear ribonucleoprotein K): is active in, IDA (part of glutamatergic synapse; part of hippocampal formation) PMID:24990929
- Kidins220: is active in, IDA (part of glutamatergic synapse; part of cerebral cortex) PMID:20547223; IDA (part of glutamatergic synapse; part of hippocampal formation) PMID:20547223
- Eif2b2: is active in, IDA PMID:9870948; IDA (part of glycinergic synapse; part of spinal cord) PMID:9870948
- Rpl11 (ribosomal protein L11): is active in, NAS PMID:15020595
- Map2: is active in, IDA (part of glutamatergic synapse; part of hippocampal formation) PMID:2743390
- Plat: is active in, IDA (part of brain) PMID:15496678; IEP (part of brain) PMID:15496678; IDA (part of glutamatergic synapse; part of hippocampal formation) PMID:16555239; IMP (part of glutamatergic synapse; part of hippocampal formation) PMID:16555239
- Ncdn: is active in, IEA; ISO | located in, IDA PMID:23687301; IEA
- Rasgrf2: is active in, IDA (part of glutamatergic synapse; part of hippocampal formation) PMID:23940355
- Pum2: is active in, IDA (part of glutamatergic synapse; part of hippocampal formation) PMID:16775137
- Taok2: is active in, IDA (part of glutamatergic synapse; part of hippocampal formation) PMID:28065648
- Ptk2b: is active in, IDA (part of glutamatergic synapse; part of hippocampal formation) PMID:22973009
- Cacnb1: is active in, IDA (part of glutamatergic synapse; part of hippocampal formation) PMID:19996312; IMP (part of glutamatergic synapse; part of hippocampal formation) PMID:19996312
- Ptn (pleiotrophin): is active in, IDA (part of cerebral cortex) PMID:7955321
- Strn (striatin): is active in, IDA (part of glutamatergic synapse; part of striatum) PMID:9607707; IBA
- Cdk5: is active in, IDA (part of neuromuscular junction) PMID:11276227
- Klhl17: is active in, IDA (part of glutamatergic synapse; part of cerebellum) PMID:12063253; IDA (part of glutamatergic synapse; part of hippocampal formation) PMID:12063253; IEP (part of glutamatergic synapse; part of cerebellum) PMID:12063253; IEP (part of glutamatergic synapse; part of hippocampal formation) PMID:12063253
- Adam10: is active in, IDA (part of glutamatergic synapse; part of hippocampal formation) PMID:17301176 | located in, IDA PMID:22328515
- Eif4e: is active in, IDA (part of glutamatergic synapse; part of cerebral cortex) PMID:12711090; IDA (part of glutamatergic synapse; part of hippocampal formation) PMID:12711090; ISO
- Rps8: is active in, NAS PMID:15020595
- Myo9a: is active in, IDA (part of glutamatergic synapse; part of hippocampal formation) PMID:26834556; IEP (part of glutamatergic synapse; part of hippocampal formation) PMID:26834556
- Hnrnpa3: is active in, EXP (part of glutamatergic synapse; part of hippocampal formation) PMID:15169875; IDA (part of glutamatergic synapse; part of hippocampal formation) PMID:15169875; IMP (part of glutamatergic synapse; part of hippocampal formation) PMID:15169875
- Wls (Wnt ligand secretion mediator): is active in, IDA (part of cell-cell signaling via exosome; part of pons) PMID:24333843
- Mrtfb (myocardin related transcription factor B): is active in, IDA (part of glutamatergic synapse; part of cerebral cortex) PMID:29335431; IEP (part of glutamatergic synapse; part of cerebral cortex) PMID:29335431
- Vapb: is active in, IDA PMID:30841933; IDA (part of glutamatergic synapse; part of hippocampal formation) PMID:30841933; IEP PMID:30841933; IEP (part of glutamatergic synapse; part of hippocampal formation) PMID:30841933
- Pdlim5: is active in, EXP (part of glutamatergic synapse; part of hippocampal formation) PMID:19900557; IDA (part of glutamatergic synapse; part of hippocampal formation) PMID:19900557 | located in, IEA
- Prkn: is active in, IDA (part of midbrain) PMID:15480834; IDA (part of dorsal plus ventral thalamus) PMID:15480834; IDA (part of brainstem) PMID:15480834
- C9orf72: is active in, ISO | located in, ISS; IEA; ISO
- Vasp: is active in, IDA (part of glutamatergic synapse; part of hippocampal formation) PMID:25293574; IMP (part of glutamatergic synapse; part of hippocampal formation) PMID:25293574
- Cpeb1: is active in, IDA (part of glutamatergic synapse; part of hippocampal formation) PMID:22727665
- Epn1: is active in, IDA (part of Schaffer collateral - CA1 synapse) PMID:16320245
- Ank3: is active in, IDA (part of glutamatergic synapse; part of cerebral cortex) PMID:25374361; IMP (part of glutamatergic synapse; part of cerebral cortex) PMID:25374361; ISO
- Stau2: is active in, IDA (part of glutamatergic synapse; part of hippocampal formation) PMID:16418534
- Mink1 (misshapen-like kinase 1): is active in, IDA PMID:21048137; IEP PMID:21048137; IMP PMID:21048137
- Caprin1 (cell cycle associated protein 1): is active in, IDA (part of glutamatergic synapse; part of hippocampal formation) PMID:15858068
- Hip1r: is active in, IDA (part of glutamatergic synapse; part of cerebral cortex) PMID:12650982; IEP (part of glutamatergic synapse; part of cerebral cortex) PMID:12650982
- Begain: is active in, IDA (part of glutamatergic synapse; part of brain) PMID:9756850; IDA (part of glutamatergic synapse; part of hippocampal formation) PMID:9756850
- Dtnb: is active in, ISO | located in, ISS; IEA; ISO
- Nsmf (NMDA receptor synaptonuclear signaling and neuronal migration factor): is active in, IDA (part of glutamatergic synapse; part of neocortex) PMID:18303947
- Rasgrf1: is active in, EXP (part of glutamatergic synapse; part of hippocampal formation) PMID:14622581; IDA (part of glutamatergic synapse; part of hippocampal formation) PMID:14622581
- Rps6: is active in, NAS PMID:15020595
- Actr2: is active in, EXP (part of forebrain) PMID:15020595; IDA (part of forebrain) PMID:15020595
- Nos1ap: is active in, IDA (part of glutamatergic synapse; part of hippocampal formation) PMID:20357130; IMP (part of glutamatergic synapse; part of hippocampal formation) PMID:20357130
- Itpr1: is active in, IDA PMID:1311032; IDA (part of cerebellum) PMID:1311032
- Arhgap12: is active in, IDA (part of glutamatergic synapse; part of hippocampal formation) PMID:26854232; IMP (part of glutamatergic synapse; part of hippocampal formation) PMID:26854232
- Arpc2: is active in, IDA (part of Schaffer collateral - CA1 synapse) PMID:18509026; IDA (part of hippocampal formation) PMID:18509026; ISO
- Epb41l1: is active in, IDA (part of parallel fiber to Purkinje cell synapse) PMID:17335044
- Trim3 (tripartite motif-containing 3): is active in, IDA (part of glutamatergic synapse; part of brain) PMID:20352094; IDA (part of glutamatergic synapse; part of hippocampal formation) PMID:20352094; IEP (part of glutamatergic synapse; part of brain) PMID:20352094; IEP (part of glutamatergic synapse; part of hippocampal formation) PMID:20352094
- Ncs1: is active in, IDA (part of striatum) PMID:12351722
- Atp1a3: is active in, IDA (part of cochlea) PMID:19082858
- Eef1a1: is active in, IDA (part of cerebral cortex) PMID:15265584; IDA (part of forebrain) PMID:15265584; IEP (part of cerebral cortex) PMID:15265584; IEP (part of forebrain) PMID:15265584
- Camkv: is active in, IDA (part of cerebral cortex) PMID:27796283; IEP (part of cerebral cortex) PMID:27796283
- Trim47: is active in, IDA (part of glutamatergic synapse; part of hippocampal formation) PMID:36211980; IEP (part of glutamatergic synapse; part of hippocampal formation) PMID:36211980
- Wasl: is active in, IDA (part of glutamatergic synapse; part of hippocampal formation) PMID:18430734; IMP (part of glutamatergic synapse; part of hippocampal formation) PMID:18430734
- Lamp1: is active in, IDA PMID:28630145; IMP PMID:28630145; IDA (part of glutamatergic synapse; part of hippocampal formation) PMID:31597090; IMP (part of glutamatergic synapse; part of hippocampal formation) PMID:31597090
- Zdhhc15: located in, IDA PMID:31189538
- Fxr2: is active in, ISO | located in, IEA
- Dbnl: is active in, IDA (part of glutamatergic synapse; part of hippocampal formation) PMID:11595038
- Ntrk2: is active in, IDA (part of glutamatergic synapse; part of hippocampal formation) PMID:25632160; IMP (part of glutamatergic synapse; part of hippocampal formation) PMID:25632160
- Dock4: is active in, IDA (part of glutamatergic synapse; part of hippocampal formation) PMID:23536706; IMP (part of glutamatergic synapse; part of hippocampal formation) PMID:23536706
- Eif4b: is active in, IDA (part of hippocampal formation) PMID:25332164
- Napa: is active in, IDA (part of brain) PMID:11718992; IEP (part of brain) PMID:11718992
- Elmo1: is active in, IDA (part of glutamatergic synapse; part of hippocampal formation) PMID:21900250; IMP (part of glutamatergic synapse; part of hippocampal formation) PMID:21900250; ISO
- Calr: is active in, IDA PMID:33239744; IDA (part of glutamatergic synapse; part of hippocampal formation) PMID:33239744
- Rps13: is active in, NAS PMID:15020595
- Septin11: is active in, IDA (part of glutamatergic synapse; part of cerebellum) PMID:19380581
- Cd44: is active in, IDA (part of glutamatergic synapse; part of hippocampal formation) PMID:27798233
- Tspan7 (tetraspanin 7): is active in, IDA (part of hippocampal formation) PMID:22445342
- Capn1: is active in, IDA (part of glutamatergic synapse; part of hippocampal formation) PMID:10688895; IMP (part of glutamatergic synapse; part of hippocampal formation) PMID:10688895
- Gabra2: is active in, IBA | located in, ISO
- LOC120096281: is active in, EXP (part of glutamatergic synapse; part of hippocampal formation) PMID:15169875; IDA (part of glutamatergic synapse; part of hippocampal formation) PMID:15169875; IMP (part of glutamatergic synapse; part of hippocampal formation) PMID:15169875
- Nrgn: is active in, IDA (part of glutamatergic synapse; part of striatum) PMID:1528865

Genes annotated directly: is active in, IEA; ISO (29):
Cap1 Kifap3 Dynll2 Srgap3 Ube3b Wasf1 Icam5 Capn2 Ap3d1 Prkar1b Wasf3 Lnx1 Vps52 Agap2 Map1b Pik3c3 Vps35 Sigmar1 Elavl1 Prkar2b Rac3 Dmd Tfrc Frrs1l Praf2
Zdhhc5 Pfn2 Arhgef15 Rab17

Genes annotated directly: is active in, ISO (69):
Abl2, Ago2, Apc, Atad1, Atr, Bin1, Carmil3, Caskin1, Cblb, Cdc42, Chmp2a, Cntnap2, Cpsf2, Cpt1c, Crmp1, Cyfip1, Cyth2, Dact1, Dclk1, Dgkq, Dip2a, Dixdc1, Dock1, Dock10, Dstn,
Erbin, Fgf22, Fgf7, Fgfr1, Gna13, Hnrnpab, Htr4, Kcnj6, Kctd8, Kif17, Kif1b, Kif2c, Kif3a, Kif3b, Limk1, Lrfn2, Mark1, Mark2, Mob4, Nckap1, Nrg1, Pdxp, Psd2, Psd3, Pura,
Rac1, Rapgef2, Rhoa, Rhog, Rnf220, Rpl8, Rps27, Sh3gl2, Slc24a2, Snx27, Sumo2, Swap70, Syt17, Syt3, Thy1, Ube2m, Usp9x, Vezt, Zdhhc8

Genes annotated directly: located in, IEA (43):
Ckap5, Slc17a7, Wnt5a, Eif4a3, Igf1r, P2rx5, Npff, Rab3gap1, Bdnf, Mecp2, Frmpd4, Ghrl, Hcrt, Npas4, Cx3cl1, Slc8a3, Tbc1d24, Rab11fip5, Psen2, Syt6, Cul3, Rnf19a, Atxn1, Atg5, Ap2m1,
Myh10, Psen1, Snx14, Ap2s1, Slc8a2, Prkcg, Lrrc7, Adrb1, Lrrk2, Snca, Elavl4, Nedd4l, Slc8a1, P2rx7, Eef2, Igf1, Ghsr, Mef2c

Genes annotated directly: located in, IEA; ISO (5):
- Cyp46a1 (cytochrome P450, family 46, subfamily a, polypeptide 1)
- Mettl5 (methyltransferase 5, N6-adenosine)
- Nyx (nyctalopin)
- Scrib (scribble planar cell polarity protein)
- Smcr8 (SMCR8-C9orf72 complex subunit)

Genes annotated directly: located in, ISO (11):
Grin2a C1qa Zzef1 App Grin2b Gria1 Fmr1 Homer1 Dlg4 C1qb C1qc

Genes annotated directly: located in, ISS; IEA; ISO (4):
- Slc4a10 (solute carrier family 4 member 10)
- Slc6a17 (solute carrier family 6 member 17)
- Rab3a (RAB3A, member RAS oncogene family)
- Mkln1 (muskelin 1)

Genes annotated directly: is active in, IBA (9):
Gabre, Gabra4, Gabrg3, Gabra6, Gabra5, Gabra3, Gabra1, Gabrg2, Gabrg1

Complexes and other annotated entities (7):
- Muscle-type nicotinic acetylcholine receptor complex, alpha1-beta1-delta-gamma: located in, IEA
- Neuronal nicotinic acetylcholine receptor complex, alpha3-alpha6-beta2-beta3: located in, IEA
- Neuronal nicotinic acetylcholine receptor complex, alpha3-beta4: located in, IEA
- Neuronal nicotinic acetylcholine receptor complex, alpha7: located in, IEA
- Neuronal nicotinic acetylcholine receptor complex, alpha7-beta2: located in, IEA
- Neuronal nicotinic acetylcholine receptor complex, alpha9: located in, IEA
- Neuronal nicotinic acetylcholine receptor complex, alpha9-alpha10: located in, IEA

Identifier: GO:0098794
Parent terms: is a cellular anatomical structure; part of synapse
Child terms with annotated genes: dendritic spine (240); postsynaptic membrane (416); postsynaptic endocytic zone (21); postsynaptic endosome (27); postsynapse of neuromuscular junction (1); postsynaptic cytosol (52); postsynaptic cytoskeleton (29); postsynaptic specialization (555); postsynaptic Golgi apparatus (10)
